Organism: Macaca mulatta
Source: Gene Ontology annotations
Aspect: cellular component
Further genes annotated only to more specific terms: 1378
Evidence codes: IBA biological aspect of ancestor; IEA electronic annotation; ISS sequence or structural similarity

Genes annotated directly (4):
- ACTG1 (actin gamma 1): located in, IEA; ISS
- AMBRA1 (autophagy and beclin 1 regulator 1): located in, IEA | is active in, IEA
- LOC705671 (actin, cytoplasmic 1): located in, IEA; ISS
- PKP4 (plakophilin 4): located in, IEA; ISS

Genes annotated directly: located in, IEA (526):
A0A1D5Q2E8, A0A1D5QYU5, A0A1D5QZ85, A0A1D5R806, A0A5F8APT4, ABI1, ABI2, ABL1, ABL2, ABRA, ACTA1, ACTA2, ACTB, ACTBL2, ACTC1, ACTE1, ACTG2, ACTL11, ACTL7A, ACTL7B, ACTL9, ACTR10, ACTR1A, ACTR1B, ACTR2,
ACTR3, ACTR3B, ACTR6, ACTRT1, ACTRT2, ACTRT3, ADCY10, AIF1, AIF1L, AMPH, ANK1, ANK2, APBB1IP, APC2, APPBP2, ARAP3, ARHGAP21, ARHGAP24, ARHGAP26, ARHGAP39, ARL6IP5, ARPC1A, ARPC1B, ARPC2, ARPC3,
ARPC4, ARPC5, ARPC5L, ATAT1, AVIL, BAIAP2, BAIAP2L1, BCAS3, BFSP1, BIN3, BRK1, CABYR, CALCOCO2, CAMSAP1, CAMSAP2, CAMSAP3, CAPZA1, CAPZB, CARMIL2, CASS4, CATIP, CCDC181, CCSAP, CD2AP, CDC42EP2,
CDC42SE1, CDC42SE2, CENPE, CEP20, CEP295, CFAP144, CFAP276, CILK1, CKAP2, CKAP2L, CLIP1, CLIP2, CLNS1A, CNN1, CORO1A, CORO1C, COTL1, CTNNA1, CTNNA2, CTNNA3, CTNNAL1, CTTN, DAAM1, DAAM2, DAG1,
DBN1, DBNL, DCLK2, DCTN1, DCTN5, DCTN6, DES, DGKG, DGKQ, DIAPH1, DIAPH2, DIAPH3, DMD, DMTN, DNAJC24, DNAJC7, DNM3, DNMBP, DRC4, DSP, DST, DYNC1H1, DYNC1I1, DYNC1I2, DYNC1LI1,
DYNC1LI2, DYNLL1, DYNLL2, DYNLRB1, DYNLRB2, DYNLT1, DYNLT3, EML1, EML2, EML5, EML6, ENAH, EPB41, EPB41L1, EPB41L2, EPB41L3, EPB41L4A, EPB42, ERC1, ERC2, ERMN, ESPN, EVL, EVPL, EZR,
F7HI62, FAM161A, FAM161B, FER, FES, FGD1, FGD2, FGD3, FGD4, FGD5, FGD6, FHDC1, FKBP4, FLNA, FLNB, FLNC, FMN1, FMN2, FMNL1, FMNL2, FMNL3, FNBP1, FNBP1L, FRMD4A, FRMD4B,
FSCN1, FSCN2, FSCN3, FUZ, GAN, GAPDH, GAS2, GAS2L1, GAS2L2, GAS2L3, GFAP, GPER1, GPHN, GRID2IP, GSN, GTSE1, H9H3N9, HIP1R, HOOK1, HOOK2, HOOK3, HTRA2, IGF2BP2, INA, INF2,
INPP5D, INPPL1, INVS, ITPKA, ITPKB, IVNS1ABP, KALRN, KATNAL1, KATNAL2, KATNB1, KATNBL1, KAZN, KCNAB2, KIAA1217, KIF12, KIF13A, KIF13B, KIF16B, KIF17, KIF18A, KIF18B, KIF19, KIF1A, KIF1B, KIF1C,
KIF21A, KIF21B, KIF22, KIF23, KIF26A, KIF26B, KIF27, KIF2C, KIF3B, KIF3C, KIF4A, KIF4B, KIF5A, KIF5B, KIF5C, KIF6, KIF7, KIF9, KIFBP, KIFC1, KIFC2, KITLG, KLC1, KLC2, KLC3,
KLC4, KLHL1, KLHL2, KLHL21, KLHL27, KLHL3, KLHL4, KLHL5, KRIT1, KY, LASP1, LDB3, LIMK1, LOC106995404, LOC107000561, LOC114675467, LOC695267, LOC700393, LOC707215, LOC710110, LOC718983, LPXN, LRPPRC, LRRC66, LRRK2,
MACF1, MAEA, MAK, MAP1LC3A, MAP1LC3B, MAP2, MAP4, MAP6, MAP6D1, MAP7, MAP7D1, MAP7D2, MAP7D3, MAPK3, MAPRE2, MAPRE3, MAPT, MARCKS, MARCKSL1, MARK1, MARK2, MARK4, MED28, MEFV, MICAL1,
MICAL3, MID1, MID2, MPRIP, MSN, MSRB1, MVP, MYCBP2, MYH11, MYH9, MYL2, MYO10, MYO15A, MYO15B, MYO19, MYO1E, MYO3A, MYO3B, MYO7A, MYO7B, NAV1, NEFH, NEFL, NEFM, NEXN,
NF2, NOD2, NOS1, NOS3, NOSTRIN, NPHP3, NPHP4, NR1I3, OSBPL10, P4HB, PACSIN2, PAFAH1B1, PALLD, PARD3, PARVA, PARVB, PARVG, PDLIM1, PDLIM2, PDLIM4, PDLIM7, PDXP, PEAK1, PFN1, PFN2,
PFN3, PICK1, PINK1, PKD2L2, PKN2, PLEC, PLEK2, PLEKHH1, PLEKHH2, PLEKHH3, PPL, PPP1R18, PPP1R9A, PPP1R9B, PRKCE, PRPH, PSRC1, PSTPIP1, PSTPIP2, PTPN13, PTPN14, PTPN21, PTPN3, PTPN4, PXN,
RAI14, RAPH1, RAPSN, RASSF1, RASSF3, RASSF5, RDX, RFLNA, RFLNB, RIGI, RIN1, RIPK2, RIPOR2, RND1, S100A8, S100A9, SCIN, SEPTIN10, SEPTIN11, SEPTIN12, SEPTIN14, SEPTIN4, SEPTIN6, SEPTIN7, SEPTIN8,
SEPTIN9, SGCA, SGCD, SGCE, SGCG, SGCZ, SH3BP1, SH3KBP1, SHROOM1, SHROOM2, SHROOM3, SHROOM4, SHTN1, SLC30A9, SNAP25, SNTA1, SNTB1, SNTB2, SNTG1, SNTG2, SORBS3, SPAST, SPECC1L, SPEF1, SPIRE1,
SPIRE2, SPTA1, SPTAN1, SPTB, SPTBN1, SPTBN2, SPTBN5, SRC, SRCIN1, SSH1, SSH2, SSH3, STARD9, STK36, STMN1, STOM, SVBP, SYMPK, SYN1, SYNE1, SYNE2, SYNJ2, SYNPO2L, TACC1, TACC2,
TACC3, TAOK2, TBC1D21, TBCA, TBCB, TBCE, TBCEL, TEC, TEK, TENM1, TGFB1I1, TLN1, TLN2, TLR9, TMSB10, TMSB15A, TMSB4X, TNIK, TNS1, TNS3, TOGARAM1, TP53, TPM1, TPM2, TPM3,
TPM4, TPPP3, TRADD, TRAF4, TRIB2, TRIM36, TRIM46, TRIM54, TRIM67, TRIM9, TRIOBP, TRIP10, TRIP6, TSGA10IP, TTC17, TTLL3, TUBA1A, TUBA1B, TUBA3E, TUBA4A, TUBA8, TUBAL3, TUBB, TUBB1, TUBB2B,
TUBB3, TUBB4A, TUBB4B, TUBB6, TUBE1, TWF1, UACA, UBE2D4, UBXN11, UBXN2B, USH1C, UTRN, UXT, VASP, VIL1, VIM, WAS, WASF1, WASF2, WASF3, WASL, WDR1, WIPF1, WIPI1, ZC3H12A,
ZYX

Genes annotated directly: is active in, IBA (62):
CDC42EP1, RHOBTB2, KRT18, STPG1, CDC42EP3, A0A5F7ZC49, F7GUQ6, KRT39, CCDC110, KANK3, CIT, CCDC146, ROCK2, DYRK3, KRT28, RAC1, KRT12, KRT32, KRT9, KRT25, CDC42EP4, SAXO1, RHOBTB1, KRT13, KRT27,
KRT26, PREPL, LOC705939, CIMAP1A, CIMAP1D, A0A5F7ZHW8, LOC706390, RAC2, CIMAP1B, CFAP58, KRT10, DYRK4, KRT36, KRT33A, CDC42BPG, STPG3, KRT37, KRT23, KANK1, KRT19, RAC3, KRT24, KRT40, CDC42BPA, KANK4,
LOC718515, A0A5F8A3D7, CIMAP1C, LOC706063, C7H15orf62, CDC42BPB, DYRK2, RHOG, STPG2, LOC706173, KRT35, KRT20

Genes annotated directly: located in, IEA | is active in, IBA (8):
TMOD2 ADD1 TMOD1 ANK3 VCL FHOD3 TMOD3 ITGB1BP1

Genes annotated directly: is active in, IBA | located in, IEA (15):
- ADD2 (adducin 2)
- ADD3 (adducin 3)
- ARHGEF2 (Rho/Rac guanine nucleotide exchange factor 2)
- BFSP2 (beaded filament structural protein 2)
- FHOD1 (formin homology 2 domain containing 1)
- KLHL41 (kelch like family member 41)
- KRT16 (keratin 16)
- LMOD1 (leiomodin 1)
- LMOD2 (leiomodin 2)
- LMOD3 (leiomodin 3)
- LRRC10 (leucine rich repeat containing 10)
- PLEKHN1 (pleckstrin homology domain containing N1)
- ROCK1 (Rho associated coiled-coil containing protein kinase 1)
- SPRY2 (sprouty RTK signaling antagonist 2)
- TMOD4 (tropomodulin 4)

Genes annotated directly: colocalizes with, IEA (4):
BIN1, CLU, DYRK1A, FGR

GO term: cytoskeleton
A cellular structure that forms the internal framework of eukaryotic and prokaryotic cells. The cytoskeleton includes intermediate filaments, microfilaments, microtubules, the microtrabecular lattice, and other structures characterized by a polymeric filamentous nature and long-range order within the cell. The various elements of the cytoskeleton not only serve in the maintenance of cellular shape but also have roles in other cellular functions, including cellular movement, cell division, endocytosis, and movement of organelles.
Identifier: GO:0005856
Parent terms: is a intracellular membraneless organelle
Child terms with annotated genes: axoneme (203); septin ring (11); spectrin-associated cytoskeleton (6); actin cytoskeleton (546); microtubule cytoskeleton (1117); cortical cytoskeleton (89); septin cytoskeleton (15); septin collar (1); perinuclear theca (12); ciliary rootlet (8); intermediate filament cytoskeleton (123); microtubule bundle (5); polymeric cytoskeletal fiber (520); presynaptic cytoskeleton (4); postsynaptic cytoskeleton (11); spindle matrix (1)
